# Keratoacanthoma

Organism: Homo sapiens
Source: Human Phenotype Ontology gene annotations

Keratoacanthoma (KA) is a common benign epithelial tumor that originates from the pilosebaceous glands. In most cases, it is characterized by rapid evolution, followed by spontaneous resolution over 4 to 6 months. KA usually presents as a solitary flesh-coloured nodule with a central keratin plug on the sun-exposed skin of elderly individuals.

Genes with this phenotype in their diseases (5):
- PSENEN (presenilin enhancer, gamma-secretase subunit): Dowling-Degos disease (ORPHA:79145, very rare)
- POFUT1 (protein O-fucosyltransferase 1): Dowling-Degos disease (ORPHA:79145, very rare)
- KRT5 (keratin 5): Dowling-Degos disease (ORPHA:79145, very rare)
- POGLUT1 (protein O-glucosyltransferase 1): Dowling-Degos disease (ORPHA:79145, very rare)
- ERCC4 (ERCC excision repair 4, endonuclease catalytic subunit): xeroderma pigmentosum group F (OMIM:278760, 3/18)

Identifier: HP:0031525
Parent terms: is a Neoplasm of the skin
